DisGeNET Gene-Disease Associations
Organism: Homo sapiens
Source: Harmonizome
Gene-disease associations sourced from curated repositories, GWAS catalogues, animal models and the scientific literature

## Left Cervical Sympathetic Dystrophy
Genes: AQP4

## Nervous System--Degeneration
Genes: ATXN2, FXN, GFAP, LY6E

## Neoplasm Of Cauda Equina
Genes: ACHE

## Neoplasm Of Scrotum
Genes: FLI1

## Masp2 Deficiency
Genes: FCN1, FCN2, FCN3, MASP2, MBL2, SCT

## Coma, Post-Traumatic, Prolonged
Genes: TRH

## Blepharochalasis
Genes: ADAMTS2, CDH11, ELN, GSN

## Hair Follicle Neoplasm
Genes: KRT19

## Catatrichy
Genes: SOX10

## Autoimmune Connective Tissue Disorder
Genes: IL18

## Cole Carpenter Syndrome
Genes: CRTAP, P4HB, SEC24D

## Corneal Graft Rejection
Genes: ACKR2, CD4, SEMA3F, TIPE2, TNF

## Radial Nerve Palsy
Genes: ABCB6, C4BPA, CARD14, PRDX2, PRNP

## Beta-Sarcoglycanopathy
Genes: SGCB

## Autosomal Recessive Scid
Genes: CARD11, JAK3

## Malignant Solid Neoplasm
Genes: CDK1, CRP, ERBB3, FOXM1

## Left Atrial Isomerism
In left atrial isomerism there is a bilateral small finger-shaped morphologically left atrial appendage joining the atrial chamber along a narrow front without an internal terminal crest. (Human Phenotype Ontology, HP_0011537)
Genes: ACVR2B, CFC1, GDF1, LEFTY2, MMP21, CRIPTO

## Al-Gazali Syndrome
Genes: B3GALT6

## Thalamic Neoplasm
Genes: FGFR1, IDH1

## Chilaiditi Syndrome
Genes: DMD

## Post-Inflammatory Hyperpigmentation In Lichen Planus
Genes: FOXP3, IFNG

## Indeterminate Atrial Arrangement
Genes: PKD1L1

## Agraphesthesia
Genes: ATP6AP2

## Clear Cell Tumor
Genes: VHL

## Echogenic Bowel
Genes: AFP, CFTR, FOXP3, PIGY

## Lesion Of Fallopian Tube
Genes: TP53

## Partial Androgen Resistance
Genes: AR

## Abnormal Peripheral Nervous System Morphology
Genes: ATP7A, FGD4, FLNC, TBL1XR1

## Post-Cardiac Injury Syndrome
Genes: SERPINA5

## Carrington Syndrome
Genes: CEL, IL33, PARP9, SLC27A5

